Organism: Schizosaccharomyces pombe
Source: Gene Ontology annotations
Aspect: molecular function
Evidence codes: IDA direct assay; IEA electronic annotation

Genes annotated directly (1):
- fmo1: enables, IDA PMID:16777962; IEA

GO term: N,N-dimethylaniline monooxygenase activity
Catalysis of the reaction: N,N-dimethylaniline + NADPH + H+ + O2 = N,N-dimethylaniline N-oxide + NADP+ + H2O.
Identifier: GO:0004499
Synonyms: dimethylaniline monooxygenase (N-oxide-forming) activity; methylphenyltetrahydropyridine N-monooxygenase activity
Parent terms: is a oxidoreductase activity, acting on paired donors, with incorporation or reduction of molecular oxygen, NAD(P)H as one donor, and incorporation of one atom of oxygen
